# PDK3 (pyruvate dehydrogenase kinase 3)

Organism: Homo sapiens
Source: KEA3, mentha library
Content: binding partners from mentha

Interacting proteins (40):
UTRN PDK1 CCT3 CCT5 HLTF ACAP2 PDHA1 CLPP UBR7 TCP1 MGST3 NDUFS7 VCP SYT12 CCT8 PDK4 APP DLAT EIF1AX TRMT61B PDHB MRPL58 HDHD5 FOXD4 PDHX
CCT4 PDHA2 EGFR DNLZ CCT7 JUN DLD HSPD1 CCT6A STAT5A ECD HSCB PDK2 ACAD9 CCT2
